Organism: Homo sapiens
Source: Harmonizome dataset Reactome Pathways 2024
Set type: pathway
Association: protein-pathway associations from curated pathways
Measurement: association by literature curation

Genes (108):
- ACSL4 (acyl-CoA synthetase long chain family member 4)
- GNG13 (G protein subunit gamma 13)
- MLXIPL (MLX interacting protein like)
- PLCB1 (phospholipase C beta 1)
- AKAP5 (A-kinase anchoring protein 5)
- PPP2R5D (protein phosphatase 2 regulatory subunit B'delta)
- ADCY6 (adenylate cyclase 6)
- ADIPOR2 (adiponectin receptor 2)
- PRKAR2A (protein kinase cAMP-dependent type II regulatory subunit alpha)
- PRKAR2B (protein kinase cAMP-dependent type II regulatory subunit beta)
- ITPR1 (inositol 1,4,5-trisphosphate receptor type 1)
- ITPR3 (inositol 1,4,5-trisphosphate receptor type 3)
- VAMP2 (vesicle associated membrane protein 2)
- ADCY4 (adenylate cyclase 4)
- ACSL3 (acyl-CoA synthetase long chain family member 3)
- SNAP25 (synaptosome associated protein 25)
- KCNS3 (potassium voltage-gated channel modifier subfamily S member 3)
- CACNA2D2 (calcium voltage-gated channel auxiliary subunit alpha2delta 2)
- ADCY1 (adenylate cyclase 1)
- TALDO1 (transaldolase 1)
- GCG (glucagon)
- ADCY7 (adenylate cyclase 7)
- PLCB2 (phospholipase C beta 2)
- SYT5 (synaptotagmin 5)
- GNGT1 (G protein subunit gamma transducin 1)
- GLP1R (glucagon like peptide 1 receptor)
- GNGT2 (G protein subunit gamma transducin 2)
- PPP2R1A (protein phosphatase 2 scaffold subunit Aalpha)
- FASN (fatty acid synthase)
- CACNB3 (calcium voltage-gated channel auxiliary subunit beta 3)
- STK11 (serine/threonine kinase 11)
- ITPR2 (inositol 1,4,5-trisphosphate receptor type 2)
- GNB3 (G protein subunit beta 3)
- GNA11 (G protein subunit alpha 11)
- PRKAG2 (protein kinase AMP-activated non-catalytic subunit gamma 2)
- GNG4 (G protein subunit gamma 4)
- GNB2 (G protein subunit beta 2)
- STX1A (syntaxin 1A)
- MARCKS (myristoylated alanine rich protein kinase C substrate)
- ADCY5 (adenylate cyclase 5)
- ADCY8 (adenylate cyclase 8)
- ACACA (acetyl-CoA carboxylase alpha)
- GNG10 (G protein subunit gamma 10)
- INS (insulin)
- CACNB2 (calcium voltage-gated channel auxiliary subunit beta 2)
- GNG5 (G protein subunit gamma 5)
- CD36 (CD36 molecule (CD36 blood group))
- GNAI1 (G protein subunit alpha i1)
- GCGR (glucagon receptor)
- SLC2A1 (solute carrier family 2 member 1)
- KCNG2 (potassium voltage-gated channel modifier subfamily G member 2)
- KCNB1 (potassium voltage-gated channel subfamily B member 1)
- GNB5 (G protein subunit beta 5)
- PPP2CA (protein phosphatase 2 catalytic subunit alpha)
- PLCB3 (phospholipase C beta 3)
- PRKACG (protein kinase cAMP-activated catalytic subunit gamma)
- RAPGEF4 (Rap guanine nucleotide exchange factor 4)
- STXBP1 (syntaxin binding protein 1)
- CACNA1E (calcium voltage-gated channel subunit alpha1 E)
- RAP1A (RAP1A, member of RAS oncogene family)
- PRKACB (protein kinase cAMP-activated catalytic subunit beta)
- GNAQ (G protein subunit alpha q)
- PRKAR1A (protein kinase cAMP-dependent type I regulatory subunit alpha)
- GNG8 (G protein subunit gamma 8)
- GNB4 (G protein subunit beta 4)
- KCNJ11 (potassium inwardly rectifying channel subfamily J member 11)
- PPP2R1B (protein phosphatase 2 scaffold subunit Abeta)
- GNG11 (G protein subunit gamma 11)
- ADIPOQ (adiponectin, C1Q and collagen domain containing)
- GNG7 (G protein subunit gamma 7)
- TKT (transketolase)
- GNA15 (G protein subunit alpha 15)
- PRKCA (protein kinase C alpha)
- PRKAA2 (protein kinase AMP-activated catalytic subunit alpha 2)
- ACACB (acetyl-CoA carboxylase beta)
- PKLR (pyruvate kinase L/R)
- ADRA2C (adrenoceptor alpha 2C)
- AHCYL1 (adenosylhomocysteinase like 1)
- GNA14 (G protein subunit alpha 14)
- CHRM3 (cholinergic receptor muscarinic 3)
- RAPGEF3 (Rap guanine nucleotide exchange factor 3)
- ADRA2A (adrenoceptor alpha 2A)
- PRKACA (protein kinase cAMP-activated catalytic subunit alpha)
- PPP2CB (protein phosphatase 2 catalytic subunit beta)
- ACLY (ATP citrate lyase)
- ADIPOR1 (adiponectin receptor 1)
- ADCY9 (adenylate cyclase 9)
- PRKAR1B (protein kinase cAMP-dependent type I regulatory subunit beta)
- AGPAT1 (1-acylglycerol-3-phosphate O-acyltransferase 1)
- PFKFB1 (6-phosphofructo-2-kinase/fructose-2,6-biphosphatase 1)
- CACNA1A (calcium voltage-gated channel subunit alpha1 A)
- ABCC8 (ATP binding cassette subfamily C member 8)
- GNG3 (G protein subunit gamma 3)
- KCNC2 (potassium voltage-gated channel subfamily C member 2)
- IQGAP1 (IQ motif containing GTPase activating protein 1)
- ADCY2 (adenylate cyclase 2)
- GNAI2 (G protein subunit alpha i2)
- GNG2 (G protein subunit gamma 2)
- CACNA1D (calcium voltage-gated channel subunit alpha1 D)
- GNAS (GNAS complex locus)
- PRKAB2 (protein kinase AMP-activated non-catalytic subunit beta 2)
- ADCY3 (adenylate cyclase 3)
- GNB1 (G protein subunit beta 1)
- MLX (MAX dimerization protein MLX)
- GNG12 (G protein subunit gamma 12)
- SLC2A2 (solute carrier family 2 member 2)
- CACNA1C (calcium voltage-gated channel subunit alpha1 C)
- FFAR1 (free fatty acid receptor 1)

Gene list: Integration of energy metabolism
Link: https://reactome.org/PathwayBrowser/#/R-HSA-163685
